propachlor
Homo sapiens, DSigDB

Evidence: ChEMBL activity

Targets (2):
- TP53 (tumor protein p53): Potency 12589.3 nM; Potency 5011.9 nM
- ALDH1A1 (aldehyde dehydrogenase 1 family member A1): Potency 50.1 nM; Potency 28.2 nM
